Transcription factor: NFATC2 (nuclear factor of activated T cells 2)
Species: Homo sapiens
Database: TFLink, small-scale evidence

Targets (10):
- CD3G (CD3 gamma subunit of T-cell receptor complex): inferred by curator [TRRUST]; PMID 16219537, 29087512, 15879122
- FOXP3 (forkhead box P3): inferred by curator [IntAct_via_DoRothEA, TRRUST]; PMID 29087512, 16517728, 24234451
- CDK4 (cyclin dependent kinase 4): inferred by curator [FANTOM4_via_DoRothEA]; PMID 12453415, 20211142
- CD40LG (CD40 ligand): chromatin immunoprecipitation assay, electrophoretic mobility shift assay, inferred by curator [HTRI, PAZAR]; PMID 18719603, 18971253, 22900683
- IL2 (interleukin 2): inferred by curator [IntAct_via_DoRothEA, KEGG_via_DoRothEA, PAZAR]; PMID 18769450, 20557936, 24234451, 27899662, 18971253
- MDM2 (MDM2 proto-oncogene): inferred by curator [TRRUST]; PMID 22787160, 29087512
- EGR3 (early growth response 3): inferred by curator [FANTOM4_via_DoRothEA, TRRUST]; PMID 9819402, 29087512, 10755616, 20211142
- IFNG (interferon gamma): inferred by curator [KEGG_via_DoRothEA, TRRUST]; PMID 12836278, 29087512, 27899662
- ENPP2 (ectonucleotide pyrophosphatase/phosphodiesterase 2): inferred by curator [TRRUST]; PMID 22986745, 29087512
- TERT (telomerase reverse transcriptase): chromatin immunoprecipitation assay, inferred by curator [HTRI, TRRUST]; PMID 19843528, 29087512, 22900683
